decreased protein degradation during vegetative growth
Schizosaccharomyces pombe, PomBase single-locus phenotype annotations

A cellular process phenotype observed in the vegetative growth phase of the life cycle in which the occurrence of protein degradation is decreased.

Identifier: FYPO:0000846
Synonyms: decreased protein breakdown during vegetative growth; decreased protein catabolic process during vegetative growth; decreased protein catabolism during vegetative growth; reduced protein degradation during vegetative growth
Parent terms: is a abnormal protein degradation during vegetative growth; is a decreased protein degradation
Child terms with annotated genes: decreased protein degradation during mitosis (6); decreased protein degradation during cellular response to UV (5); decreased protein degradation during mitotic S phase (5)

Genes whose perturbation gives this phenotype (15):
- txl1 (thioredoxin-1-like protein Txl1): txl1-C31S (amino_acid_mutation, Not assayed or wild type, Western blot assay) PMID:21091378
- tor2 (TORC1 serine/threonine protein kinase Tor2): tor2-s69 (unknown, Not assayed or wild type, Western blot assay) PMID:24741065
- ubr1 (N-end-recognizing protein, UBR ubiquitin-protein ligase E3 Ubr1): ubr1delta (deletion, Western blot assay) PMID:28841135; ubr1delta (deletion, Western blot assay) PMID:22017871
- rhp6 (ubiquitin-conjugating enzyme E2 2): rhp6delta (deletion, Western blot assay) PMID:22017871
- skp1 (SCF ubiquitin ligase complex subunit Skp1): skp1-94 (unknown, Not assayed or wild type, Western blot assay) PMID:23349636
- pyp2 (protein tyrosine phosphatase Pyp2): pyp2-S234E,T279D (amino_acid_mutation, Overexpression, Western blot assay) PMID:23690545; pyp2-LF (partial_amino_acid_deletion, Overexpression, Western blot assay) PMID:23690545
- mei2 (RNA-binding protein Mei2): mei2-9A (amino_acid_mutation, Not assayed or wild type, Western blot assay) PMID:24741065; mei2-8A (amino_acid_mutation, Not assayed or wild type, Western blot assay) PMID:24741065
- rpt2 (proteasome regulatory particle base subunit RPT2): mts2-1 (unknown, Not assayed or wild type, Western blot assay) PMID:11084332; mts2-1 (unknown, Not assayed or wild type, Western blot assay) PMID:23209828
- srw1 (substrate-specific mitotic G1 APC coactivator Srw1/Ste9): srw1-S62A,S214A,T98A,T177A (amino_acid_mutation, Not assayed or wild type, Western blot assay) PMID:10921878
- rpn11 (proteasome regulatory particle lid subunit RPN11): pad1-1 (amino_acid_mutation, Not assayed or wild type, Western blot assay) PMID:11084332
- int6 (translation initiation factor): int6delta (deletion, Substance quantification) PMID:12553909
- rpn12 (proteasome regulatory particle lid subunit RPN12): mts3-1 (unknown, Not assayed or wild type, Western blot assay) PMID:11084332; mts3-1 (unknown, Not assayed or wild type, Western blot assay) PMID:23349636
- pof3 (F-box protein Pof3): pof3delta (deletion, Western blot assay) PMID:23349636; pof3delta (deletion, Western blot assay) PMID:16997270
- hhp2 (serine/threonine protein kinase (CK1 family) Hhp2): hhp2delta (deletion, Western blot assay) PMID:24327658
- sla1 (La-motif domain-containing protein): sla1deltaC229-298 (partial_amino_acid_deletion, Overexpression, Western blot assay) PMID:14745200

Further genes annotated to more specific terms (11):
- cdc13 (G2/M B-type cyclin Cdc13)
- cdt1 (DNA replication licensing factor Cdt1)
- cdt2 (WD repeat protein Cdt2)
- cut2 (securin cut2)
- cut9 (anaphase-promoting complex TPR lobe subcomplex subunit Cut9/Apc6)
- ddb1 (protein Ddb1)
- pcn1 (DNA polymerase delta processivity factor)
- rfc1 (DNA replication factor C complex subunit Rfc1)
- slp1 (ubiquitin ligase Slp1)
- ubc11 (ubiquitin-conjugating enzyme E2-C Ubc11)
- ubc4 (ubiquitin-conjugating enzyme Ubc4)
